Organism: Mus musculus
Source: MSigDB 2026.2.Mm, Mammalian Phenotype Ontology

Members (33):
Cd274, Ceacam1, Cxcr3, Dpp4, Fgl2, Havcr2, Igdcc4, Il1b, Kctd9, Lsm3, Marchf5, Mmp9, Ncr1, Nfkb1, Oasl1, Olah, Otud3, Peli3, Pias1, Pla2g2d, Rnf122, Rnf144b, Rnf39, Socs1, Tlr3,
Tmprss2, Trim13, Trim29, Trim40, Ube2s, Uggt1, Usp21, Ythdf3

Set: MP_DECREASED_SUSCEPTIBILITY_TO_RIBOVIRIA_INFECTION_INDUCED_MORBIDITY_MORTALITY
decreased likelihood that an organism will display the expected moribund state caused by a Riboviria iinfection or from components of or toxins produced by a virus from this Realm
Exact source: MP:0031023
